Banna virus: curated Gene Ontology annotations
Source: UniProt-GOA
Evidence codes: IPI physical interaction

identical protein binding (molecular function, GO:0042802)
- Q9YWN5 (VP9): enables, IPI with UniProtKB:Q9YWN5 PMID:15642258
